# NFKBIL1

Organism: Homo sapiens
Source: Harmonizome dataset Pathway Commons Protein-Protein Interactions
Set type: interacting protein
Association: protein-protein associations from low-throughput or high-throughput protein-protein interaction data
Measurement: association by data aggregation

nuclear factor of kappa light polypeptide gene enhancer in B-cells inhibitor-like 1. This gene encodes a divergent member of the I-kappa-B family of proteins. Its function has not been determined. The gene lies within the major histocompatibility complex (MHC) class I region on chromosome 6. Multiple transcript variants encoding different isoforms have been found for this gene. [provided by RefSeq, Jan 2009] (NCBI Entrez Gene Database, 4795)

Genes (19):
- ADIPOR1 (adiponectin receptor 1)
- AKAP19 (A-kinase anchoring protein 19)
- CASP10 (caspase 10)
- CHUK (component of inhibitor of nuclear factor kappa B kinase complex)
- CLEC18C (C-type lectin domain family 18 member C)
- E2F1 (E2F transcription factor 1)
- GEMIN4 (gem nuclear organelle associated protein 4)
- HNF4A (hepatocyte nuclear factor 4 alpha)
- IKBKB (inhibitor of nuclear factor kappa B kinase subunit beta)
- KRT77 (keratin 77)
- LUC7L (LUC7 like)
- MRPL44 (mitochondrial ribosomal protein L44)
- MRPS18B (mitochondrial ribosomal protein S18B)
- MRPS22 (mitochondrial ribosomal protein S22)
- MRPS34 (mitochondrial ribosomal protein S34)
- PNN (pinin, desmosome associated protein)
- RFXANK (regulatory factor X associated ankyrin containing protein)
- RNPS1 (RNA binding protein with serine rich domain 1)
- STEEP1 (STING1 ER exit protein 1)

Link: http://www.ncbi.nlm.nih.gov/gene/4795
